# L4 larva Ce (part 2 of 3)

Organism: Caenorhabditis elegans
Source: WormBase development annotations

The fourth stage larva. At 25 Centigrade, it ranges 40-49.5 hours after fertilization, 26-35.5 hours after hatch.

Genes expressed at this stage, continued:
- klp-15: WBPaper00025098
- klp-16: WBPaper00025098
- klp-18: WBPaper00006197
- klp-3: WBPaper00002848
- kri-1: WBPaper00027158
- kynu-1: WBPaper00056854
- lad-2: WBPaper00031430
- laf-1: WBPaper00033079
- lag-1: WBPaper00061641
- lag-2: WBPaper00051420
- lam-3: WBPaper00006014
- lars-2: WBPaper00005281; WBPaper00005659
- lat-1: WBPaper00024348; WBPaper00035406
- lat-2 (Latrophilin-like protein LAT-2): WBPaper00035406
- lbp-5: WBPaper00039781
- lect-2: WBPaper00050252
- let-19: WBPaper00024228; WBPaper00025050
- let-2: WBPaper00002813
- let-23: WBPaper00038525
- let-363: WBPaper00005456
- let-381: WBPaper00005730
- let-502: WBPaper00003517
- let-60: WBPaper00003049; WBPaper00026926; WBPaper00065908
- let-607 (CREB-H transcription factor homolog let-607): WBPaper00029055; WBPaper00042253
- let-7: WBPaper00003929; WBPaper00004399; WBPaper00004927; 11 more
- let-70: WBPaper00002501
- let-721: WBPaper00035219
- let-765: WBPaper00036029
- let-767: WBPaper00006204; WBPaper00031657
- lev-11: WBPaper00004944; WBPaper00005168
- lfe-2: WBPaper00003017
- lgg-2 (Protein lgg;Protein lgg-2): WBPaper00036347
- lim-8: WBPaper00030924
- lin-11: WBPaper00004906; WBPaper00005954; WBPaper00029055; 2 more
- lin-12: WBPaper00001180; WBPaper00002277; WBPaper00041920
- lin-14: WBPaper00001137; WBPaper00004497
- lin-15B: WBPaper00053321
- lin-26: WBPaper00002551; WBPaper00006399
- lin-29: WBPaper00002521; WBPaper00003403; WBPaper00029055; 3 more
- lin-3: WBPaper00003429; WBPaper00006370; WBPaper00038525
- lin-37 (uncharacterized protein): WBPaper00028753
- lin-39: WBPaper00001767; WBPaper00027035; WBPaper00029055; 2 more
- lin-4: WBPaper00005825; WBPaper00026854; WBPaper00032329; 3 more
- lin-41: WBPaper00027076; WBPaper00042278
- lin-42: WBPaper00003729; WBPaper00006412
- lin-44: WBPaper00028436; WBPaper00030926
- lin-46: WBPaper00061895
- lin-49: WBPaper00003938
- lin-54: WBPaper00027683; WBPaper00028753
- lin-56: WBPaper00037906
- lin-59: WBPaper00003938
- lin-61: WBPaper00029251
- lin-7: WBPaper00002436
- lis-1: WBPaper00004895
- lit-1: WBPaper00024491
- lnkn-1: WBPaper00046064
- lnp-1 (Endoplasmic reticulum junction formation protein lunapark;Endoplasmic reticulum junction formation protein lunapark-1): WBPaper00031526
- lon-1: WBPaper00005152; WBPaper00005325
- lon-2: WBPaper00029002
- lon-3: WBPaper00005272; WBPaper00005680
- lon-8: WBPaper00029198
- lpr-1: WBPaper00032973
- lron-1: WBPaper00040470
- lrp-1: WBPaper00003399
- lsy-2 (Zinc finger protein lsy-2): WBPaper00027031; WBPaper00029055
- lsy-22: WBPaper00036225
- lsy-6: WBPaper00041778
- ltd-1: WBPaper00005491
- lury-1: WBPaper00052980
- mab-10: WBPaper00040121; WBPaper00055982
- mab-3: WBPaper00004324; WBPaper00055982; WBPaper00066894
- mab-7: WBPaper00031131
- maco-1 (Macoilin): WBPaper00038258
- madd-2: WBPaper00036484
- madd-4 (Protein madd-4): WBPaper00040335
- magi-1: WBPaper00032939
- manf-1: WBPaper00055101
- mau-2: WBPaper00024594
- max-2: WBPaper00028729
- mbk-1: WBPaper00005756
- mbl-1 (Muscleblind-like protein): WBPaper00032367
- mboa-7: WBPaper00031342
- mca-3: WBPaper00029172
- mce-1: WBPaper00025019
- mcp-1 (GDP-D-glucose phosphorylase 1): WBPaper00038353
- mdl-1: WBPaper00003190; WBPaper00029055
- mdt-15: WBPaper00027365
- mec-15: WBPaper00035070
- mec-8: WBPaper00005568
- mef-2: WBPaper00004244
- mek-1: WBPaper00004381
- mel-11: WBPaper00003517
- mel-28: WBPaper00028456
- mel-46: WBPaper00034647
- memo-1: WBPaper00050656
- mep-1: WBPaper00005338; WBPaper00029055
- mes-1: WBPaper00004323
- mes-4: WBPaper00005301
- metl-13: WBPaper00024333
- mfb-1: WBPaper00024548
- mib-1: WBPaper00053831
- mif-1: WBPaper00005003
- mif-2: WBPaper00005003
- mif-3: WBPaper00005003
- mig-13: WBPaper00037965
- mig-14: WBPaper00031356
- mig-15: WBPaper00005218
- mig-2: WBPaper00035457
- mig-22: WBPaper00024879
- mig-32: WBPaper00032908
- mig-38: WBPaper00041230
- mig-39: WBPaper00046150
- mig-5: WBPaper00028396
- mig-6 (Papilin): WBPaper00037071
- mir-1: WBPaper00004927; WBPaper00005825; WBPaper00032329
- mir-124: WBPaper00005825; WBPaper00035973; WBPaper00042278
- mir-228: WBPaper00005825; WBPaper00005932; WBPaper00032329; 1 more
- mir-229: WBPaper00005825; WBPaper00005879; WBPaper00042278
- mir-236 (ncRNA): WBPaper00005825; WBPaper00005932; WBPaper00032329; 1 more
- mir-237: WBPaper00005825; WBPaper00026854; WBPaper00032329; 1 more
- mir-238 (ncRNA): WBPaper00005825; WBPaper00005879; WBPaper00032329; 1 more
- mir-241: WBPaper00005825; WBPaper00026780; WBPaper00026781; 3 more
- mir-247: WBPaper00032329; WBPaper00032927; WBPaper00042278
- mir-249: WBPaper00032927; WBPaper00042131; WBPaper00042278
- mir-34: WBPaper00004927; WBPaper00005825; WBPaper00042278
- mir-42: WBPaper00004927; WBPaper00005825; WBPaper00032188; 2 more
- mir-43: WBPaper00004927; WBPaper00005825; WBPaper00032188
- mir-44: WBPaper00004927; WBPaper00005825; WBPaper00032188; 2 more
- mir-45: WBPaper00004927; WBPaper00005825; WBPaper00032329
- mir-48: WBPaper00005825; WBPaper00026780; WBPaper00026854; 2 more
- mir-51: WBPaper00005825; WBPaper00032329; WBPaper00036127; 1 more
- mir-52: WBPaper00004927; WBPaper00004928; WBPaper00005825; 2 more
- mir-53 (ncRNA): WBPaper00005825; WBPaper00032329; WBPaper00036127
- mir-54: WBPaper00005825; WBPaper00032329; WBPaper00032927; 2 more
- mir-55: WBPaper00005825; WBPaper00032927; WBPaper00036127; 1 more
- mir-56: WBPaper00005825; WBPaper00032329; WBPaper00032927; 2 more
- mir-57: WBPaper00005825; WBPaper00032329; WBPaper00037133; 1 more
- mir-60: WBPaper00004928; WBPaper00005825; WBPaper00032329; 1 more
- mir-61: WBPaper00005825; WBPaper00032329; WBPaper00032927; 1 more
- mir-71: WBPaper00005825; WBPaper00032329; WBPaper00040961; 1 more
- mir-80: WBPaper00004928; WBPaper00005825; WBPaper00032329; 1 more
- mir-84: WBPaper00004927; WBPaper00005825; WBPaper00025025; 5 more
- misc-1: WBPaper00038273
- mlt-7: WBPaper00033104
- mml-1: WBPaper00031002
- mog-1: WBPaper00003410
- mog-2: WBPaper00038354
- mog-3: WBPaper00036278
- mom-2: WBPaper00028436; WBPaper00038522
- mrg-1: WBPaper00005292; WBPaper00028985
- mrp-1: WBPaper00002619
- mrp-4: WBPaper00028447
- msra-1: WBPaper00035203
- mtd-1: WBPaper00005559
- mtm-1: WBPaper00035284; WBPaper00038317
- mua-6: WBPaper00005492; WBPaper00006210
- mxl-1: WBPaper00003190
- mxl-2: WBPaper00031002
- myo-1: WBPaper00001014
- myo-2: WBPaper00001014
- myo-3: WBPaper00001245
- nab-1: WBPaper00028874
- nac-1: WBPaper00005726
- nac-2: WBPaper00006504
- nac-3: WBPaper00005726
- nas-36: WBPaper00024242
- nas-37: WBPaper00024242; WBPaper00024579; WBPaper00026763
- nas-4: WBPaper00006254; WBPaper00029055
- nath-10: WBPaper00061466
- nck-1: WBPaper00038275
- ncr-1 (NPC intracellular cholesterol transporter 1 homolog 1): WBPaper00024550
- ncr-2: WBPaper00024550
- nep-1: WBPaper00026731
- nex-1: WBPaper00028908
- nex-2: WBPaper00028908
- nex-3: WBPaper00028908
- nfm-1: WBPaper00005281; WBPaper00024233
- nfya-1 (Nuclear transcription factor Y subunit nfya-1): WBPaper00029055; WBPaper00030771
- nfya-2: WBPaper00030771
- nfyb-1: WBPaper00030771
- nfyc-1: WBPaper00029055; WBPaper00030771
- nhr-2: WBPaper00002779
- nhr-206: WBPaper00029055; WBPaper00036257
- nhr-207 (Nuclear receptor): WBPaper00029055; WBPaper00036257
- nhr-208 (Nuclear Hormone Receptor family): WBPaper00029055; WBPaper00036257
- nhr-23: WBPaper00002103; WBPaper00006412; WBPaper00066055; 1 more
- nhr-25: WBPaper00006412; WBPaper00024419; WBPaper00024664
- nhr-40 (Nuclear hormone receptor family member nhr-40): WBPaper00028428
- nhr-41 (Nuclear Hormone Receptor family;Nuclear hormone receptor E75;Nuclear receptor): WBPaper00006412; WBPaper00029055
- nhr-48 (Nuclear hormone receptor family member nhr-48;Nuclear receptor domain-containing protein): WBPaper00006412
- nhr-6: WBPaper00002103; WBPaper00006412
- nhr-60: WBPaper00030774
- nhr-67: WBPaper00006412; WBPaper00029055; WBPaper00029327; 2 more
- nhr-69: WBPaper00006412; WBPaper00040812
- nhr-85: WBPaper00006412
- nipi-4: WBPaper00040946
- nlg-1: WBPaper00046504
- nlp-12: WBPaper00027213
- nlr-1: WBPaper00037763
- noah-1: WBPaper00066976
- noah-2: WBPaper00066976
- nob-1: WBPaper00029055; WBPaper00049955; WBPaper00060123
- nphp-1 (Nephrocystin-1-like protein): WBPaper00025119
- nphp-2: WBPaper00040842
- nphp-4: WBPaper00025119
- npr-1: WBPaper00005512
- npr-5: WBPaper00033064
- npr-9: WBPaper00031455
- nrx-1: WBPaper00037763
- nud-1: WBPaper00004895
- num-1: WBPaper00004638; WBPaper00005281
- odc-1: WBPaper00024333
- odd-1: WBPaper00006353; WBPaper00029055
- odd-2: WBPaper00006353
- oig-2: WBPaper00027076; WBPaper00038444
- osm-11 (Notch ligand osm-11): WBPaper00032102
- osm-5: WBPaper00004603
- osm-6 (Intraflagellar transport protein 52 C-terminal domain-containing protein): WBPaper00002980; WBPaper00029055
- osr-1: WBPaper00013472
- ost-1: WBPaper00001812; WBPaper00005281
- pad-2: WBPaper00024260
- pag-3 (Zinc finger protein GFI1 homolog pag-3): WBPaper00005229
- pak-1: WBPaper00003060; WBPaper00041589
- pals-17: WBPaper00065984
- pals-20: WBPaper00065984
- pam-1: WBPaper00006165
- pan-1: WBPaper00040830
- paqr-1: WBPaper00039827
- paqr-2: WBPaper00039827
- paqr-3: WBPaper00039827
- par-1: WBPaper00005653
- par-3: WBPaper00024262
- par-4 (Serine/threonine-protein kinase par-4): WBPaper00003944; WBPaper00055640
- parn-1: WBPaper00049279
- parp-1: WBPaper00005600
- parp-2: WBPaper00005600
- pat-3: WBPaper00038447
- pat-4: WBPaper00005261
- pat-9: WBPaper00041122
- pax-3: WBPaper00049356
- pbo-1: WBPaper00040129
- pcm-1: WBPaper00032321
- pcs-1: WBPaper00005281; WBPaper00024493
- pdf-1: WBPaper00035124
- pdf-2: WBPaper00035124
- pdi-3: WBPaper00005704
- pdr-1: WBPaper00026844
- peb-1: WBPaper00004526; WBPaper00024643; WBPaper00026629
- pen-2: WBPaper00005374
- perm-5: WBPaper00005281; WBPaper00025135
- pes-1 (Forkhead box protein pes-1): WBPaper00037946
- pes-4: WBPaper00001752
- pes-8: WBPaper00001752
- pfn-1: WBPaper00026958
- pfn-3: WBPaper00026958
- pgl-1: WBPaper00024251
- pgl-2: WBPaper00024251
- pgl-3: WBPaper00024251
- pgp-1: WBPaper00001717
- pgp-12: WBPaper00024561; WBPaper00026805
- pgp-13: WBPaper00024561
- pgp-2: WBPaper00028970
- pgp-3: WBPaper00001717
- pgp-6: WBPaper00024561
- pgrn-1: WBPaper00038205
- pha-1: WBPaper00024215
- pha-4: WBPaper00002565; WBPaper00024980
- phaf-1: WBPaper00066888
- phb-1: WBPaper00035277
- phb-2: WBPaper00035277
- phf-5: WBPaper00005466
- phg-1: WBPaper00005230
- phy-3: WBPaper00005253
- phy-4: WBPaper00031524
- pig-1 (Maternal embryonic leucine zipper kinase): WBPaper00027680
- pink-1: WBPaper00032949
- pkc-2: WBPaper00002733
- pkd-2 (Polycystin-2): WBPaper00005642
- plc-1: WBPaper00024374
- plx-1: WBPaper00005257; WBPaper00013415; WBPaper00025240
- plx-2: WBPaper00006490
- pmr-1: WBPaper00024915
- pmt-1: WBPaper00038215
- png-1: WBPaper00035880
- pop-1: WBPaper00002998; WBPaper00029055
- pos-1: WBPaper00003382
- pph-5: WBPaper00040142
- ppk-3: WBPaper00027709
- pps-1: WBPaper00027123
- pqbp-1.1: WBPaper00032449
- pqbp-1.2: WBPaper00024977
- pqm-1: WBPaper00027683; WBPaper00029055; WBPaper00037946; 1 more
- prdx-2: WBPaper00006517; WBPaper00032399
- prg-1: WBPaper00031961; WBPaper00031962
- prg-2: WBPaper00031962
- prmt-1 (Protein arginine N-methyltransferase 1): WBPaper00038379
- pros-1: WBPaper00006247; WBPaper00029055; WBPaper00041965; 1 more
- prx-1: WBPaper00004835
- prx-6: WBPaper00004835
- pst-1: WBPaper00035477
- pst-2: WBPaper00035477
- ptc-3: WBPaper00037993
- ptl-1: WBPaper00038232
- ptp-3: WBPaper00005259
- ptp-5.1: WBPaper00033469
- ptr-4 (SSD domain-containing protein): WBPaper00062109
- puf-8: WBPaper00032448
- pvf-1: WBPaper00044133
- pxf-1: WBPaper00024891
- pxn-2: WBPaper00037647
- pyp-1: WBPaper00031169
- pyr-1: WBPaper00031153
- qua-1: WBPaper00026763; WBPaper00027129
- R07B1.9: WBPaper00024505
- ral-1 (small monomeric GTPase): WBPaper00038000
- ram-5: WBPaper00004197
- rbd-1 (RRM domain-containing protein): WBPaper00006468
- rbx-1: WBPaper00006218
- rcan-1: WBPaper00005829
- rcq-5 (ATP-dependent DNA helicase): WBPaper00006268
- ref-2: WBPaper00005355; WBPaper00029055
- rfl-1: WBPaper00033469
- rfp-1: WBPaper00006398
- rga-2: WBPaper00030733
- rgef-1 (Ras guanyl-releasing protein 3): WBPaper00004727
- rhr-1: WBPaper00027209
- rhr-2: WBPaper00027209
- rhy-1: WBPaper00028496
- rib-1: WBPaper00050624
- rict-1: WBPaper00032966
- rme-8: WBPaper00004810
- rncs-1 (ncRNA): WBPaper00032126
- rnf-5: WBPaper00024208
- rnh-1.0: WBPaper00027023
- rnp-4 (RNA-binding protein rnp-4): WBPaper00006367
- rnp-8: WBPaper00033205
- rnt-1: WBPaper00026860; WBPaper00029055; WBPaper00031355
- rol-6: WBPaper00001951; WBPaper00026926
- rrc-1: WBPaper00029289
- rsp-1: WBPaper00001821
- sad-1: WBPaper00004523
- sam-10 (Single-stranded DNA-binding protein homolog sam-10): WBPaper00037849
- sams-1: WBPaper00038215
- sax-3: WBPaper00002997; WBPaper00042510
- sca-1: WBPaper00004979
- scc-1: WBPaper00005937
- scl-2: WBPaper00040808
- sdf-9: WBPaper00006015
- sea-2: WBPaper00038300
- sec-24.1: WBPaper00050483
- sec-24.2: WBPaper00050483
- sel-1: WBPaper00002660
- sel-10: WBPaper00033469
- sem-4 (Spalt-like protein sem-4): WBPaper00053860
- sem-5: WBPaper00027119
- ser-7: WBPaper00006080
- set-1: WBPaper00005352
- set-17: WBPaper00005281; WBPaper00054298
- set-2 (Histone-lysine N-methyltransferase set-2): WBPaper00032309
- set-25: WBPaper00055784
- set-26: WBPaper00040568
- set-32: WBPaper00055784
- set-9: WBPaper00040568
- shc-1: WBPaper00032241
- sid-1: WBPaper00005171
- sig-7: WBPaper00029387
- sin-3: WBPaper00029394
- sir-2.1: WBPaper00026947
- sir-2.4: WBPaper00041610
- skn-1: WBPaper00006024
- skp-1: WBPaper00005345
- skr-1: WBPaper00005128
- slcf-1: WBPaper00037741
- sli-1: WBPaper00041856
- slo-2: WBPaper00003795
- slr-2: WBPaper00031832
- sma-1: WBPaper00027076; WBPaper00054984
- sma-3: WBPaper00005567; WBPaper00038232
- sma-5: WBPaper00025246
- sma-6: WBPaper00005021
- sma-9 (Transcription factor sma-9): WBPaper00006346
- smd-1: WBPaper00024333
- smf-1: WBPaper00035485
- smf-2: WBPaper00035485
- smf-3 (NRAMP-like transporter smf-3): WBPaper00035485
- smi-1: WBPaper00028478
- smo-1: WBPaper00024467
- smp-1: WBPaper00005258
- smp-2: WBPaper00005258; WBPaper00025240
- snap-29: WBPaper00005281; WBPaper00038394
- snf-11: WBPaper00024600
- snf-12: WBPaper00038424
- sng-1: WBPaper00039786
- snpc-4: WBPaper00037946
- snr-1: WBPaper00026926
- snx-1: WBPaper00035888
- soc-1: WBPaper00004943
- somi-1: WBPaper00040280
- sop-2: WBPaper00005924
- sor-3: WBPaper00028988
- spas-1: WBPaper00053032
- spc-1 (Spectrin alpha chain): WBPaper00054984
- spd-2: WBPaper00013411
- spe-11: WBPaper00002383
- spe-18: WBPaper00061034
- spe-44 (Transcription regulator spe-44): WBPaper00041071
- spl-1: WBPaper00005941
- spon-1: WBPaper00032007
- spp-1: WBPaper00031463
- spp-5 (Saposin B-type domain-containing protein): WBPaper00066889
- spr-3: WBPaper00005903
- spr-5: WBPaper00005564
- sqr-1: WBPaper00002318; WBPaper00002319
- sqt-1: WBPaper00001951; WBPaper00002512; WBPaper00003774
- sqt-3 (Collagen triple helix repeat protein;Cuticle collagen 1): WBPaper00000746; WBPaper00002512; WBPaper00027067
- srd-1: WBPaper00004878
- srf-3 (UDP-galactose/UDP-N-acetylglucosamine transporter srf-3): WBPaper00024246
- srgp-1: WBPaper00037900
- srp-2: WBPaper00006476
- srp-3: WBPaper00027205
- srsx-18: WBPaper00041549
- ssu-1: WBPaper00027189
- sta-1: WBPaper00027021; WBPaper00029055
- sta-2 (Signal transducer and activator of transcription b): WBPaper00038424
- stau-1: WBPaper00041771
- sth-1 (SpermaTHecal expression): WBPaper00025069
- stip-1: WBPaper00029100
- stn-1: WBPaper00006127
- str-2: WBPaper00004878
- str-3: WBPaper00004878
- strm-1: WBPaper00034639
- such-1: WBPaper00037671
- suf-1: WBPaper00002427
- sun-1: WBPaper00006526
- sup-26: WBPaper00037660
- sup-35: WBPaper00029055; WBPaper00033464
- sup-37: WBPaper00041001
- sup-9: WBPaper00006135
- suro-1: WBPaper00037824
- sut-1 (SUppressor of Tau pathology): WBPaper00030773
- swan-1: WBPaper00028497
- swm-1 (Serine protease inhibitor swm-1): WBPaper00055797
- swsn-4: WBPaper00049661
- syd-1 (Rho GTPase-activating protein syd-1): WBPaper00005543
- sysm-1 (ShKT domain-containing protein): WBPaper00049065
- T14B1.1: WBPaper00002319; WBPaper00027076
- tat-1: WBPaper00037899
- tat-2: WBPaper00040902; WBPaper00032240
- tat-5: WBPaper00032240
- tax-2 (Cyclic nucleotide-binding domain-containing protein): WBPaper00002584
- tax-6: WBPaper00005483; WBPaper00024454
- tba-1: WBPaper00002176
- tba-2: WBPaper00001859
- tba-6 (Tubulin alpha chain): WBPaper00013115
- tbb-2: WBPaper00006305; WBPaper00027758
- tbc-18: WBPaper00025169
- tbc-2: WBPaper00034674
- tbg-1: WBPaper00028890
- tbh-1: WBPaper00062153
- tbx-2: WBPaper00006381; WBPaper00027631; WBPaper00028546
- tct-1: WBPaper00032999; WBPaper00038444
- ten-1: WBPaper00036313
- tlp-1: WBPaper00005188; WBPaper00029055
- tmem-135: WBPaper00037872
- tni-1: WBPaper00006358; WBPaper00025009
- tni-3 (Troponin I 3): WBPaper00025009
- tni-4: WBPaper00006358; WBPaper00025009
- tofu-6: WBPaper00028911
- tph-1: WBPaper00031671
- tpst-1: WBPaper00024673
- tra-1: WBPaper00005055; WBPaper00053702; WBPaper00060018
- tra-4: WBPaper00028554; WBPaper00029055
- trak-1: WBPaper00031987
- trd-1 (Tetratricopeptide repeat-containing protein trd-1): WBPaper00046112
- trr-1: WBPaper00013412
- trx-1: WBPaper00026964; WBPaper00026991
- try-5: WBPaper00040451
- tsp-21: WBPaper00046810
- ttn-1: WBPaper00005546
- txdc-9: WBPaper00006406
- tyms-1: WBPaper00040804
- uba-1: WBPaper00027076; WBPaper00038444
- ubc-25: WBPaper00005882
- ubq-1 (Ubiquitin-related): WBPaper00001535
- ubq-2: WBPaper00002284
- uev-1: WBPaper00037956
- ufd-2: WBPaper00024334
- uggt-1: WBPaper00027758; WBPaper00040397
- uggt-2: WBPaper00040397
- ulp-4: WBPaper00045692
- unc-1: WBPaper00003828
- unc-10: WBPaper00004891
- unc-103: WBPaper00005799
- unc-108: WBPaper00031470; WBPaper00031498
- unc-119: WBPaper00002306
- unc-15: WBPaper00001014; WBPaper00001245
- unc-17 (Vesicular acetylcholine transporter unc-17): WBPaper00005027
- unc-2: WBPaper00006005
- unc-27: WBPaper00006358; WBPaper00025009; WBPaper00027335
- unc-32: WBPaper00002318; WBPaper00004601

Identifier: WBls:0000038
Parent terms: is a L4; part of larva Ce
Child terms with annotated genes: L4.0 larva Ce (1); L4.1 larva Ce (6); L4.2 larva Ce (9); L4.3 larva Ce (10); L4.4 larva Ce (15); L4.5 larva Ce (13); L4.6 larva Ce (10); L4.7 larva Ce (13); L4.8 larva Ce (11); L4.9 larva Ce (11)
